Gene set: Left leg fat percentage 23115 raw
Species: Homo sapiens
Database: Enrichr library UK Biobank GWAS v1
Set type: genes mapped to variants associated with a trait
Resource: https://www.ukbiobank.ac.uk/tag/gwas/

Genes (550):
LRMDA CCNH SGO1 VPS11 LZTS1 HABP4 UBE2E3 EEF1AKMT2 HNF4G CADPS FSHB LINC02898 SLC2A2 RERE TMEM114 GALNT16 SH3RF3 PDE1C BDNF SCAND3 PEPD LCORL KLHL21 ADGRB2 TRIM66
CDH20 BARHL2 IRS1 PRKAR2A ERBB4 BCL11B HIVEP1 LRRC53 SENP7 AHCY CHRDL1 CALCRL RIN3 USP4 DLG4 FAM53B SYT16 JAKMIP3 HIVEP2 RPRD2 SNRPC METTL4 CUEDC1 ZGPAT PPP2R3A
CELSR3 GNAI3 TOP1 ADAMTSL3 CPEB3 UNC79 CLVS1 FAM9B CRTC1 LBH KCNB2 INKA2 IL13RA1 CELF1 GPR137 DLG1 ARPP21 SGCZ RASA2 MYO1E RC3H1 ANKRD31 METTL16 HLA-DRA ACO1
FANCL NCKIPSD TCEA3 ADAMTS14 CSMD2 NIN STAG1 TTC12 SLC8A1 KCTD13 TFAP2B RUNX1 TAFA2 TTLL11 UQCC1 ANAPC4 TAL1 UBN1 RCC1L LINGO2 SLC35E2B AKAP6 CARMIL1 TRIM65 PARD3B
APOE C7orf25 RALGPS1 ESRP1 APOC1 IGF2BP1 GPR52 MAGI2 KLC2 PRKD1 ETAA1 RMDN1 DPYD AXIN1 SKAP1 PIK3R1 NBEAL1 SPHKAP TMEM165 TMEM64 TCF7L2 PRLHR TPTE2 BSPRY CYP2C19
NBAS MST1R TSKU PCDH17 SHTN1 SMAD3 HSD17B12 RBM26 LAT MAST2 FOXO3 H2AC6 AK5 SIK3 KCNJ12 MORN3 EYS HIBADH GAK ZDHHC21 BTD XKR6 LTBP3 MAML3 BPTF
YLPM1 CRADD DUSP13B SCN2A GGNBP2 ASXL3 ZFP64 GIPR CDH11 WWP2 C6orf15 SOS2 CGGBP1 ISL1 EDEM3 CDH12 MAST3 BID SLC12A2 TEAD1 STRN ZNF462 JADE2 TMEM182 SGK1
IQGAP3 CDH13 UBASH3B TMEM35A GBE1 HIVEP3 PCDH18 TSPAN9 ARHGEF26 KLF16 ZMIZ2 MAD1L1 SNX11 PTPRD CRTAC1 NMBR PRRC2A NFIB ZNF322 OPCML SDCCAG8 MAP3K3 DELEC1 CCNE1 NPC1
AMBRA1 CCDC171 IL1RAPL2 EPHB1 ZC3H4 COBLL1 LAMA2 PKP4 SEMA6D SSH2 DCC SLC35D2 MCMDC2 ADCY5 SLIT2 STOML1 CELF4 BCL7A MAP3K19 ADCY3 KLC1 ERC2 BEND7 NEGR1 TRAF3
MAN1A1 PARD3 IL12RB1 MCTP1 DLEU1 HSD17B10 ANTXR2 SEC16B TOM1L1 ADARB1 NPPC ETV5 FAM182B BRWD1 ACVR2A EDA2R SMG5 CLDN23 RABEP1 CTNNA3 NOC3L ZCCHC4 HTR1A PIK3C3 R3HDM1
CPSF6 PRSS50 GPC5 PPARG LYZL4 SOCS5 LEKR1 FGF9 CMIP PURG ZBTB20 PKIA AGBL4 SRSF9 SCYL1 MTCH2 CLN3 NLGN1 TAFA5 GNPDA2 WSCD2 ARHGEF6 LONRF2 INO80 HGFAC
CRIPT UBE2E2 GDF5 KCNK5 FREM1 SCGN SCUBE3 ZFHX4 CXXC5 MC4R ERICH2 ZNF165 ANAPC7 PDE4B NPIPB6 ZIC3 DIAPH3 ACO2 DNAJC27 BAIAP2L2 SEC24C TMEM87B ITSN2 STXBP6 SATB1
EBF1 ENO4 PALS2 ZNF608 LYPLAL1 LNPK NOX3 VIRMA PCSK1 DNAH10 POU6F2 MLLT10 POC5 ADH1B ZBTB35 PHACTR1 PITPNM2 LINGO1 NEO1 RSU1 FTO JMJD1C TMEM161B WDR70 PLCH1
PML ZBTB16 NFAT5 PRMT6 RFWD3 UPK3B ARL15 BCKDHB SRL DUSP6 GRM8 ZMYM2 EBF2 KCNH5 ZCCHC8 NRIP1 FAIM2 ANKS1B TXNDC9 CNIH2 GIPC2 RIT2 NSUN3 UNC5C NR4A2
PLCH2 PPP1R21 HOXC6 WNK1 PRMT2IP PDE11A PWP1 PHF20 TEX29 MMS22L PROS1 KCNU1 TIPARP TRIB2 GRIA1 PKHD1 NELL1 ALPK3 KLF14 PTPN12 PDZRN4 CAND2 AFF3 OLFM4 ABHD17C
TRIP12 ALCAM MRPL1 TRPS1 TNRC6A SRSF6 NAV1 UBTF BBOX1 AP1S1 TULP1 ZNF664 ILRUN KCNG1 FHL2 SBF2 OLA1 PRRG3 SNX19 THRB ZNF536 NTM DAXX GOLGA2 DLG2
CACNA2D2 SLC25A37 KLHL29 FOXP2 TCF24 DNM1 NRXN1 HR STK33 PTCH1 DACT1 ZBTB7A PTBP2 ATP5MF-PTCD1 AR IPO9 RTN4 ANKFN1 STX1B FLT3 ZZEF1 BTNL2 HRH4 COX4I2 C12orf42
NMT1 DMXL2 ZCCHC12 LRFN2 CENPW HTT LRFN5 CADM2 OSBP2 SEMA6C EPHA3 TMEM18 DOCK3 GALNT13 MSANTD1 TSC2 FOXN2 GPR151 FBXO33 PHF13 CAMKMT MEF2C SHISA4 RMC1 GPX1
ZNHIT3 PSD4 PTCD1 PATJ HMGB1 CHST1 MYPN WIPI2 E2F3 SLCO3A1 POM121C GADD45G RELN NUDT12 CAPZA1 BRSK2 DYRK1A ADCY9 KCNMA1 MTIF3 RBFOX1 RBMS1 AOC1 MDGA2 SYT14
TOX FRG1BP NRXN3 OPTC ABHD5 REV3L CLEC18C LINC02911 PAX2 YEATS4 CAMTA1 SH2B1 KCNT2 MAP2K5 STK24 SLITRK6 PTPRN2 AUTS2 DMD TMEFF2 ATP2B1 CPNE4 EFNA5 BMAL1 SMARCC1
PARP8 TRAM2 VEGFA PLA2G6 RANBP17 FBXL17 ATF7IP RSRC1 TSNARE1 YARS1 TRIM31 HUWE1 TOPAZ1 CHD6 CENPC SLC39A8 ADGRL2 RPTOR GATAD2A FHIT FAM13A RTN4RL1 LMX1B PHF2 MSRA
MED27 TFAP2D PINX1 ARHGAP20 CASTOR2 CCDC85A CA8 MAP2K3 PLEKHG3 NCOA6 IGF1R PDS5B H4C6 FNDC3B B3GAT1 LDLRAD4 OR5V1 BNC2 ARFGEF2 TTLL7 NRSN1 NEBL PAX5 GPR101 NINL
